Organism: Homo sapiens
Source: Probes & Drugs

Targets (8):
- MAOB (monoamine oxidase B): cellular pActivity 7.0
- MAPT (microtubule associated protein tau): biochemical pActivity 4.68
- ADORA2A (adenosine A2a receptor): cellular pActivity 7.72
- ADORA2B (adenosine A2b receptor): cellular pActivity 6.72
- KDM4E (lysine demethylase 4E): biochemical pActivity 4.5
- ALDH1A1 (aldehyde dehydrogenase 1 family member A1): biochemical pActivity 4.6
- ADORA1 (adenosine A1 receptor): cellular pActivity 6.66
- MAOA (monoamine oxidase A): cellular pActivity 5.33

Compound: PD242819
